# PMC9473489-CTM2-12-e990-s010.xlsx-five Down DEGs list-Table S9 The Lists Of Different Classes Of Overlapped AMA-related downregulated-DEGs Mentioned In Figure 5A

Organism: Homo sapiens
Source: Enrichr library Rummagene signatures
Set type: gene sets mined from supplementary tables of open-access papers
Resource: https://rummagene.com/

Labelled down (1489):
PAOX LGALS7B GMPPA LCK GLI3 FRMPD2B UQCRC2 KRT33A MFGE8 RYBP SORT1 PSMA2 NME2 SPON2 LCE1B SHD MICOS13 TRIML1 HEPHL1 BEND3 MUC5AC RAB27A NALCN KIRREL2 SHANK2
CHRNA1 NT5DC2 CHID1 EPS8L2 MYO5C MAP3K2 SIVA1 MYO1D PCDHB10 TXNDC12 FGFR4 BZW1 PCID2 TNFRSF10A PCDH8 KRT6C IGFL3 HRH3 HTR6 DLL1 HOXB9 GLB1L2 NRG1 TNNI2 SPACA7
KNTC1 NES C2CD4B TRIM49C PNCK DDX54 CYBC1 POR KCNG1 AHRR RORC IL27RA NOX4 PSAPL1 PCDHGA6 PIGP NFIB SLC27A5 IRS2 UNC13A OR4C15 DHRS11 HEPACAM FGR SLC7A14
HPGDS ARRDC2 TMPRSS4 KCNH2 TRIM49 DPP7 LAMA4 TNC SYAP1 CDKN2A GCKR TMC8 CACNA2D3 CD63 TXNL4A AHNAK2 ARSI MR1 STARD8 STMN3 UNC119 TEDC2 GXYLT2 ENTR1 NDUFV3
FAM135B ANKRD60 PRPF40B CPNE5 CCL3 MTHFD1 DRC4 MUC2 TMEM61 THRB VAX2 NELFCD AGT XKR4 PFDN5 CCNL2 ZKSCAN8 MAN1C1 TNRC6C GRIN3A TTC28 CAPN11 XPO5 CFH SNTG2
EPHA5 PKNOX1 TGM3 TRIM49D1 FSD1L CCL18 NANOS2 CELA3A BPIFB1 ADCY2 CD7 LCT NOVA1 IGDCC4 CCL3L1 ABCD4 ATG9B SLC35D1 OPRM1 SYNGR1 PRSS16 HPS4 AANAT OR5B21 CYP2A6
CHMP1A MYOM1 ZNF208 SLC6A20 HR PROB1 ESYT1 CAP2 NMBR ELFN2 ANKRD55 SSTR4 OR52N5 NEUROD6 THBD KCNJ14 LNPEP COBLL1 CIAPIN1 FAM20C XKR7 LSP1 MTHFD1L ITFG1 DNAJB8
MYO15A SFRP2 CD320 HNF4G IL31RA IFNA16 TYW1B TSSC4 NTHL1 OTC MAG PRXL2B CRACR2A NDUFAF6 INHBB PTPN5 NTRK3 FIBP XRCC3 BRSK2 SLC47A1 TAT FAAH NME1-NME2 RMP64
POLR1F TRIM77 CFAP73 KCNIP3 MASP1 CHML CDH19 GSTM4 ATAD3A IFT27 GCA WASF3 UPK3B KRT6B LHPP NEU4 PNMA5 JKAMP ACYP1 ZDHHC11 ZNF91 ELMO2 SLC44A4 EHHADH CD6
FRG1 SOBP IRX3 PAPPA2 SEL1L2 RTL8C DRC1 CCND1 CCDC82 MBTPS2 POLDIP2 ROBO4 TSPAN32 LAMP2 RASIP1 OR4A5 DOK1 ULBP1 PRKCB MYLK ATG101 ITPRIPL1 ZNF346 NR2F1 CD247
PTPRU ASH2L ZNF575 LMTK3 UROS BAZ2B IL1R1 PRR5 RSPH3 SOST TRIM43B ASCL4 ZBTB48 COX19 SYCE1 GLI2 SS18L1 MAMLD1 PIGQ IFNA8 IFNA13 RPL17 TCAF1 GPC1 FCRL3
TRA2A KRTAP19-3 DUSP22 CTAGE6 PELI2 GLP1R USH1C ADH1C GRIA1 TBXT CBARP DUS2 ALPP ANK2 CCDC120 CDH11 TIE1 SCNN1B MCHR1 CLYBL KEL FADS1 LAIR1 UCK2 POLR1B
GARNL3 EFCAB6 KLHL11 CDK10 ZBTB20 SCLY HIF1AN ACP7 PHF13 DISC1 ABHD10 KPNA4 SHPRH PGLS ACSS1 CCL5 TAFA5 NRP2 SLIT2 ADAMTS1 RIN1 ACRBP RBM12B RAPGEF4 FIBCD1
ANKS1B DMWD GPHA2 TGM2 FN3KRP SLC7A3 UCKL1 GLIS1 ZAN NUDT10 PARP4 PITX1 GSTM1 AMY1A GNAS OR2B11 RPE65 ADSL LRRC56 FBXO2 ISOC2 SPAG6 CFAP100 C1QTNF9B EGR4
LILRA4 EFNA2 ZNF280D CEP120 FRMPD2 SLC4A8 LOXL1 HARS1 SLC43A1 ZDHHC11B FLT3LG ENTREP1 RASSF8 ZNF729 SNX11 CHRAC1 STAC LILRB2 PLCE1 RALGAPA1 BAIAP2L1 PDE2A ULK3 CTAGE9 PCNP
TAPT1 CTAGE8 NCKAP1L SLC2A14 KCNQ2 OARD1 CYP4F2 ACO1 ADAM20 CYP27B1 CCDC170 ATF1 PWP2 ATP9B EEF1A1P5 ADAMTSL1 ARHGAP32 MYO1G FOXA3 OR4L1 FRYL MNDA TREML1 TUBA3C HEMK1
EPHA8 PCDHB5 B3GNT5 ROR2 GAN NWD1 MUC6 PTGS1 IGFN1 ZFYVE19 ATPAF2 INPP5A SIGLEC1 GRIN2D ZNF683 IFNA7 TMEM121B HDAC3 NME6 POLR2E IGLL1 RNPEP SAMTOR ITGB1BP1 CALB1
ZNF107 CCDC9B CAND2 TIGIT FOXI2 RAD52 KDR NLGN1 APBA3 RUNX1T1 ULBP3 TYROBP TCAP DCHS2 PCDHB12 COMT PKD1L2 NELFB ZNRF4 CTAGE4 IZUMO4 PCNX4 TUBB3 ABHD16A ALK
KLF6 PROM2 CHIA KRTAP4-11 FANCF DRD3 PPARG ISL1 GSTZ1 CYP4F11 ROGDI CHRD TRIM64 PTX4 PSME2 PRR35 TMPRSS11D NR2F2 GABRA6 DCN TOGARAM2 FLT1 GPR26 FKBP5 FLG2
CATSPERT KCNH4 MUSTN1 NUDT4 WDFY2 ENPP7 FRMD6 OR52R1 ANXA3 STRC OR8H2 AKR1C2 IL17A SLC7A4 ST3GAL4 PCSK9 TGM1 CILK1 NOC3L CHPF NOVA2 ALLC MX1 FAM170A CEP97
CEP85 TATDN3 MAGIX ZNF503 LRRC27 ATRIP SSC4D CDH13 NXT1 SP110 HLCS METTL17 RALYL ATP2B3 IL17B BEAN1 LILRA2 ABCB6 KLF12 SMIM7 KIF1A TST SLC6A12 GALNT17 RAB9B
BCKDHA ZNF112 CXCL5 INSM2 TMEM44 NUDT7 SEC13 PCDHA6 IDUA PDE3B SYCE1L APOM COL11A1 ZNRF2 CLN3 LTBP3 ARHGAP23 NAA11 MGAM MYCT1 CHRND VWA8 CBY3 ICOSLG GREP1
MICU1 ADARB2 NIPA1 RGS3 SLC6A15 GSTM5 GPAA1 NFYA ADAMTS12 AHCTF1 NR4A2 AGRN ADH1B PDXP ICE2 CHST4 PET117 BCKDK LRRC28 NUDT11 RNF126 GPR63 SNCA LRRC38 FCHSD2
ABHD14A INSL6 ASAH1 PEX5 TLE2 PYGM COMTD1 QSER1 HES2 PCDHGA8 SERPINA5 ZNF667 AUH OGFR SPRY4 SV2C ASS1 CYTH4 CRTAC1 TLR3 FBXL8 SH3PXD2A PLK5 IRX1 OSBPL8
C1QTNF6 ZNF205 DRC7 POLI ANKMY1 MRPS17 MRPL39 CCDC71L NSMCE2 BRAT1 ZNF251 ILDR2 KLRD1 RHOD DIRAS1 RPH3AL CDK5R1 DCBLD2 PLSCR4 SLCO2B1 CCR5 BPIFB2 AGXT2 ZEB2 SYNM
MAPK8IP2 IDE ATP13A3 SHCBP1L PRSS12 SLC4A7 OPRK1 SH3PXD2B PATL1 MYOZ3 CYP4F12 BMP1 ANKS3 HFE TFR2 CMTR2 TBX6 CACNA1S RNF130 NIPAL3 OR8H3 HORMAD2 BTN1A1 PCDHB9 KLHL36
SH2D4B ETV3L SIGLECL1 PPARGC1B CCL3L3 LIMD2 FBXO32 CCKAR CRB1 FBLN1 SEMA3B IFNA4 MYOM2 OLFM1 CHRNA4 RIDA THEM4 NTSR1 ZNF580 SLFN5 RDH8 NFATC4 ECHDC3 FYTTD1 TINCR
MAPK8IP1 SGCE CHRNA10 FBXL17 UQCRB SLCO4A1 POLR3E HDAC6 SUMO2 ACOX2 CHST13 LENG9 SGK2 ZWILCH CACNA1C TRIM49B WSCD2 NLGN2 LRP8 GLE1 IRGC ZDHHC14 DNAJC10 MYORG SELENOT
TMTC1 PANK4 LILRA3 LGALS7 DMAC1 EPB41L1 PRR7 TRIM52 PATE4 TTI2 STARD13 COL12A1 PKN2 STRCP1 GPX7 PDLIM2 HS3ST3A1 ALDH1L1 APOE PRKCE SLC16A12 SLC30A8 BICRAL SRRM3 CACHD1
IRX6 PDLIM4 BASP1 NPEPL1 CAPN8 ZNF469 AIF1 KLHDC10 MAPK4 HACE1 LLGL2 KIF17 SLC34A3 KDM2B ADAMTS8 SLC45A1 NUDT16L1 POU4F2 HLA-DQB2 MECOM RADIL MTCH2 TBL3 MTRR PPA2
GARRE1 DAP SAMD14 SSR2 OAS2 OR8H1 TSC22D1 CLEC11A UBE2L3 MUC19 LCE1E MYO18A SPNS3 AMY2B TULP1 NOXO1 MRPL52 CNIH2 PCDH18 ZNF3 PROK1 CRYAB ZBTB24 GRM6 HEATR1
SLCO4C1 LAIR2 ATP10D LIN52 SEMA5A FCRL5 LINGO1 CCND3 DNAJA3 KLHL17 SHISAL2B TMEM240 PPM1L RNF166 IFNA21 BHMT2 PPP1R17 ABHD17B S1PR2 SHISAL1 CNOT6L ADGRB2 TMEM38B DIPK2B CD38
KCNQ1 PFDN6 OR8U1 FABP1 MIA2 TIGD5 C2CD4A TSHZ1 LTB MRPL15 APOB TSPAN9 IFNA6 MRGPRX3 IFNA17 MYOCD TRIM43 DBNL BMP7 GPR62 HECW2 KLF4 HRCT1 OR5D18 OSBPL3
CCKBR CCN1 TTC22 HP TRIM64B ITGB6 SUN1 FRMPD3 STON1-GTF2A1L LRFN5 SIRT6 PDF TXN2 CYP2A13 ARPC5L DCAF11 SBNO1 ZAP70 MPPED1 LILRA6 JPH2 IGFL2 HTR7 UBE2E3 SLC35D4
OR56B4 STOML1 DLG2 TET3 ACSM2A LRRC15 ATAD3B PODNL1 ARPP21 FA2H CDH7 CPA3 AK3 LITAF TSC22D2 PLCL2 WIPI2 HPR PAX4 RFNG TEX35 SFTPA1 HOXB7 MROH2B ALPI
TTC29 ITPRIPL2 CDC26 AMY1C ENTREP2 TSPAN12 CHIT1 SEC14L3 TTPAL GATA4 NCOA4 SHROOM4 SMTNL2 HHAT GRM7 PLA2G6 MTDH STMP1 NDUFC1 IL4I1 SIGLEC24P PALM ADH1A AHR KRTAP4-5
CELA3B FBXW5 UCK1 PTPRN2 TMCC2 CLTB PLA2G2E IRF9 MATN3 P4HTM OR1N1 FAM149B1 RELT COLGALT1 GLS KIAA0319 OPRD1 FAM120A ZIC4 FOXC1 EPSTI1 DNAJB2 IFITM2 MRPS15 UBAP1L
LARS2 RTL8B PNPLA8 CDC37 KRTAP4-3 CCDC27 ATAD3C GDPD2 GNAQ ACTRT2 GAL KLHL42 PCIF1 SMR3A RTN4R PODN KCNK2 SSTR3 DENND2A JMJD7-PLA2G4B TNNI3 POU6F1 NSMF CPT1C AMIGO2
MSLN RCL1 CDKN1C GPR83 CATSPERG LMF1 AGPAT5 SMU1 PGS1 FAM117A ATP12A COL20A1 TBX19 MACROH2A2 HCFC2 PARD3B PLD1 IFNA2 EXOC3L2 EIF4EBP3 PGF VPS37D SLC4A4 COL24A1 TSEN34
CRYM ATP13A5 ADAP2 HTR1B GRM8 SERPINB6 SEMA3F NDUFS7 APLNR PLD2 PCDHA1 GCC2 TRAF2 VIRMA PAFAH2 CXCL2 MOK ADAMTS14 NUDT1 TGDS PAPOLA BEST1 TBX3 NOP53 RNF38
ATP6V1B2 IFITM3 ERN2 C1QTNF12 NECTIN3 GUCY1A1 FREM3 PDE1B MROH7 WHRN NAALADL1 PRKAG1 SHLD1 FRRS1 EHBP1 ACSM5 TSPYL2 PNPLA3 CERCAM GNRHR SLC26A8 ZFP90 AGAP3 TGFBR3L CELSR1
PTGER3 NPHS1 GPER1 KCNA4 MUC4 MYADML2 SLC30A10 FNDC1 SLC4A1 CCDC33 SSTR5 DNAL4 ERICH1 TCEA2 COMP PGLYRP2 NPDC1 PCCA IFNA14 FHIP2B LHX2 TUBA3D TNIP3 WWOX E2F6
POLR2G POM121L12 DBH ZNF99 SERGEF RTL8A MYL2 FMN2 USF1 BSN TCF12 LGI4 IFNA5 ASGR1 COQ5 PLK3 TTC34 HTR4 IL13 MECR ANKRD40 CD8A LHFPL1 RBBP6 SRGAP3
CHP1 SELENOH GLDC SFTPA2 MRGPRF TRIM68 GREB1 CAPNS1 TF ABCA4 ERCC4 SLC1A7 OR1B1 NDFIP1 PCDHB3 SLC4A3 PCDHGB5 GRM2 MAGEB5 CHD5 FRY GLIS3 SORBS2 TSSK6 TRIM51G
PTPRT TRMT1 AGBL4 GNPTG GATD3 OR5I1 XIRP1 AIPL1 TNS2 GJC1 LGR6 MRGPRX2 HPDL MCAM RGS6 MAP2K2 TNFRSF19 CTSC ZNF644 SLC15A3 JPH4 CIITA WSB2 TLCD3B MIOX
TIAM1 CXCL6 STON2 GDF6 SLC35F3 DUSP2 FEZ1 TNFRSF10B IFNA1 NUP54 GJB4 RBKS RYR1 CSMD1 TNFRSF14 MTHFSD TYW1 NTF3 XPNPEP1 IFNA10 NCAN ZDHHC22 CLEC14A LRRC49 NOTUM
CNTNAP4 WDR64 NTN5 IFRD2 ANO7 AKR1C4 NANP APH1B AMOTL1 IL33R BORCS8 KRT6A KNG1 P4HA2 BCAS3 SHFL OR10K2 PYHIN1 IFITM10 SLC47A2 MRGPRG ISX OR1L8 ASL PCDHA8
DELE1 PSD3 ABCD1 PREX2 TNNT2 NOS1 NCAPH2 PRSS38 PTAFR TTC16 MAP7D3 LHX6 MAPK11 EPHA10 IZUMO1R CPNE1 GAD1 ADCY6 GEMIN6 SOX8 LAMB3 OPRL1 ZFPL1 MPV17 ART5
IGF2 PDYN AMY2A HMCN2 UTS2R BACE2 FCGR3B OR8I2 FOSL1 KLC3 PCOLCE2 NFKBIE AFF3 SCAMP1 PRF1 ESR1 YIPF5 HS3ST6 ST8SIA5 EGF ITSN1 NUP155 TLE5 LIMD1 RGL3
LCE1C NPC1L1 GIMAP5 CYP2F2P NUDT18 COL6A3 LHX5 HRC THEM6 TRIM49D2 OR52M1 DBNDD2 TNFRSF10C EDNRA PHYKPL FEZ2 NPY1R RETREG3 HLA-DQB1 STX1A C1QB ZNF207 ODR4 FANCG KRT5
MRGPRE TP53INP1 SPRY1 SLC16A11 RPUSD2 NXPH3 RUFY4 PDE6A DROSHA GALR3 AGBL3 NECAB3 PUS1 DNAH9 SYK MECP2 DIS3L ID3 CEP89 KLRB1 HS3ST3B1 CAMK2B LILRA1 GJB2 ADIPOR2
EP400 B3GNT6 CPZ PLA2G4B ADAT2 OR7A2P OBSL1 GSX2 FAM131C HVCN1 ACADM GOLGA7B POMK WDR46 PCDHA4 STARD3 ZNF45 NKD1 WDR37 CTSA IGSF8 UTP20 ZG16B FAM111A DNAAF3
BDKRB2 TJP1 CHFR TG MSC AGK RPS5 NRXN3 TRMT44 ZNF541 ARHGEF10 TBXA2R EMB MAP3K6 TERT TRIM51 TYRO3 INSC GPR135 ULBP2 E2F7 LRBA FBXL7 UBE2L5 ANO10
GDF2 NEUROG1 CXCL1 GPR88 FAM3D RXFP3 SLC7A9 FCAMR INPP5J CTAGE1 TBX1 PCDHGB1 KLK6 APOBEC2 GALNT9 MB CYP2A7 FAM131B FOXO6 POU2AF3 MPIG6B CHRM4 EEF1A1 SIRT7 ATG4B
RIT2 SHC2 KDM1B VWA2 OR51F1 SPAG7 FOXJ1 LILRB5 PCDHB11 RGS9BP FCGR3A P2RX7 CTAGE15 PLXNB3 HAPLN3 ITGAV GUCY1A2 CEACAM20 ADCYAP1R1 KNDC1 PRSS50 IGFL4 MBNL2 B4GALNT2 INSRR
SRL GP1BB SUN3 DLX3 KPTN STON1 LPCAT2 PATE3 PIK3C2B IQCJ-SCHIP1 ADRB1 TTYH2 UBE2Q2 RAB13 ACSM2B HOXA10 NR5A1 B4GALNT1 R3HDM4 NR4A3 COL26A1 QPRT NHERF2 APPBP2 NME2P1
RANBP17 IGLL5 AMY1B PIGN MKRN3 SVOP ANKRD27 ZBTB12 AQP9 RGS9 TRIM64C NAALADL2 SYF2 OR2T6 AQP5 TCERG1L FAIM2 ASTN1 AMBP AKR1C3 ALPG SYPL1 ADRA1B RET PDIA2
SLC2A3 CDH3 OR8U9 COL2A1 TGFBI B3GALT6 MT-ATP8 GPD1 TNFRSF10D GCNT2 KCNC1 TMEM184A CYP1B1 SLC22A2 CFAP61 CPA5 MEX3D PCBP3 MOV10L1 MRPL23 CYP2F1 UGT2A1 PLAC8 C1QTNF9 CHST11
KAZALD1 HYAL4 DLG3 PCDHB7 MGP ITGB4 TSPAN33 OR4A8 IRX2 ARHGAP25 CXCL3 ABHD15 NAPB FRAS1 SH2D6 CTNND2 TMEM41A PCDHGA5 RPS6KA4 PIGG CACNA1A PIAS2 LILRB1 AKR1C1 MX2
SH3RF3 NID2 EGR3 QTRT1 LYPLA1 ELMO3 NECTIN4 FREM1 MIIP NOS2 LMX1A HOXB1 USF2 HLA-DOB

Study: PMC9473489
